Gene set: PMC7836502 F6
Species: Homo sapiens
Database: Enrichr library PFOCR Pathways 2023
Study: PMC7836502
Set type: genes read from a pathway figure of a published paper
Resource: https://pfocr.wikipathways.org/

Genes (18):
- CA1 (carbonic anhydrase 1)
- CA12 (carbonic anhydrase 12)
- CA2 (carbonic anhydrase 2)
- CA3 (carbonic anhydrase 3)
- CA7 (carbonic anhydrase 7)
- CA8 (carbonic anhydrase 8 (inactive))
- CA9 (carbonic anhydrase 9)
- CAR12
- CAR7
- CAR8
- CAR9
- LPA (lipoprotein(a))
- NR1I3 (nuclear receptor subfamily 1 group I member 3)
- NR1I4 (nuclear receptor subfamily 1 group I member 4)
- OCRL (OCRL inositol polyphosphate-5-phosphatase)
- PC (pyruvate carboxylase)
- PCX
- PI3 (peptidase inhibitor 3)
